# BRAF (B-Raf proto-oncogene, serine/threonine kinase)

Organism: Homo sapiens
Source: KEA3, STRING library
Content: functional partners from STRING

Associated proteins (1431):
A1BG-AS1, A2ML1, ABCB5, ABI1, ABI2, ABI3, ABL1, ABL2, ACTB, ACVR1, ACVR1B, ACVR1C, ACVR2A, ACVR2B, ACYP1, ADCK1, ADRM1, AFF4, AGGF1, AGK, AGRN, AGTRAP, AKAP13, AKAP8, AKAP9,
AKT1, AKT1S1, AKT2, AKT3, ALB, ALG1, ALG11, ALG1L1P, ALG1L2, ALG2, ALK, AMER1, AMH, ANKHD1, ANKRD17, ANKRD27, ANKRD49, ANLN, ANXA1, ANXA2, ANXA5, AP3B1, APAF1, APBB1IP, APC,
APC2, APOA1, AR, ARAF, ARF1, ARF3, ARF4, ARF5, ARF6, ARID1A, ARID2, ARL1, ARL10, ARL11, ARL13B, ARL14, ARL15, ARL16, ARL17A, ARL17B, ARL3, ARL4A, ARL4C, ARL4D, ARL5A,
ARL5B, ARL5C, ARL6, ARL8A, ARL8B, ARL9, ARR3, ARRB1, ARRB2, ARX, ASH2L, ATAD2B, ATAD3A, ATAD3B, ATAD3C, ATG7, ATM, ATN1, ATOH1, ATP2A3, ATP7A, ATR, ATRX, ATXN2, ATXN2L,
AURKA, AXIN1, AXIN2, AXL, AZI2, BAD, BAG1, BAG3, BAP1, BARHL1, BARHL2, BARX1, BARX2, BAZ1A, BBOX1, BCL11A, BCL11B, BCL2, BCL2L1, BCL2L11, BCR, BDNF, BDP1, BIRC5, BIRC6,
BMF, BMI1, BMP10, BMP15, BMP2, BMP3, BMP4, BMP5, BMP6, BMP7, BMP8A, BMP8B, BMPR1A, BMPR1B, BOLA2, BOLA2B, BPTF, BRAP, BRCA1, BRCA2, BTRC, BUB1B-PAK6, CACNA1G, CALML6, CAMK2A,
CAMK2B, CAMK2D, CAMK2G, CARD11, CASK, CASKIN2, CASP3, CASP8, CBL, CBLB, CBLC, CCDC126, CCDC6, CCDC88A, CCND1, CCNE1, CCNI, CD1A, CD1B, CD1C, CD1D, CD1E, CD274, CD28, CD4,
CD44, CDC20, CDC25C, CDC27, CDC34, CDC37, CDC42, CDC42BPA, CDC42BPB, CDC42BPG, CDC45, CDH1, CDH2, CDK1, CDK12, CDK13, CDK16, CDK19, CDK2, CDK3, CDK4, CDK6, CDKN1A, CDKN1B, CDKN2A,
CDKN2B, CDKN3, CEACAM5, CECR2, CENPE, CEP350, CERS1, CFAP54, CFL1, CFL2, CHD7, CHEK1, CHKA, CHKB, CHST14, CIB1, CIT, CLCN6, CLIC2, CLIP4, CLK1, CLK2, CLK4, CNKSR1, CNKSR2,
CNKSR3, COPA, CPLANE2, CPNE3, CRB1, CRB2, CREB1, CREB5, CREBBP, CRIP1, CRK, CRKL, CSK, CSMD3, CSNK1A1L, CSNK2A1, CSNK2A2, CSNK2A3, CSNK2B, CTLA4, CTNNA1, CTNNA3, CTNNB1, CTSV, CUL1,
CUL2, CUX1, CYLD, CYTH1, CYTH2, CYTH3, CYTH4, CYTIP, DAB2, DBX1, DBX2, DCAF8L2, DCN, DDR2, DELE1, DENND2A, DERL1, DERL2, DERL3, DGKB, DIRAS1, DIRAS2, DIRAS3, DIS3, DIS3L,
DLG4, DLG5, DMC1, DNAAF1, DNAJA1, DNAJB11, DNAJB12, DNAJB6, DNAJC10, DNAJC11, DNAJC13, DNAJC15, DNAJC27, DNAJC6, DOCK1, DOCK2, DOCK3, DOCK4, DOCK5, DOCK6, DOCK7, DOK1, DOK2, DOK3, DOK4,
DOK5, DOK6, DOK7, DPH7, DPY30, DPYD, DSTN, DUSP1, DUSP12, DUSP2, DUSP3, DUSP4, DUSP5, DUSP6, DUSP7, DVL1, DVL2, DVL3, DYNC1LI1, DYRK1A, DYRK1B, DYRK4, E2F1, E2F2, E2F3,
E2F4, E2F5, ECPAS, EDA, EDNRB, EEF1A1, EEF1A2, EFNA1, EFNA2, EFNA3, EFNA4, EFNA5, EFNB1, EFNB2, EFNB3, EGF, EGFLAM, EGFR, EGR1, EHD3, EIF2AK3, EIF4E, EIF4EBP1, EIF4G2, EIF5,
ELK3, EML4, ENO2, EP300, EPCAM, EPHB1, ERAS, ERBB2, ERBB3, ERBB4, ERBIN, EREG, ERLEC1, ERMP1, ESR1, ESRP1, ETNK1, ETNK2, ETS1, ETS2, ETV1, ETV6, EXO1, EYS, EZH2,
FAM114A2, FAM131B, FAM174C, FAT1, FAT3, FBXL19, FBXO42, FBXW11, FBXW7, FCHSD1, FEZ1, FGA, FGB, FGF10, FGF11, FGF12, FGF13, FGF14, FGF16, FGF19, FGF2, FGF21, FGF3, FGF4, FGF5,
FGF6, FGF7, FGF8, FGFR1, FGFR2, FGFR3, FGG, FKBP10, FKBP11, FKBP14, FKBP15, FKBP1A, FKBP1B, FKBP1C, FKBP2, FKBP3, FKBP4, FKBP5, FKBP6, FKBP7, FKBP8, FKBP9, FKBPL, FLT1, FLT3,
FLT4, FMN1, FMNL1, FMNL2, FMNL3, FN1, FNTA, FNTB, FOS, FOSL1, FOXA1, FOXB1, FOXB2, FOXD3, FOXM1, FOXO3, FRAT1, FRAT2, FRK, FRMPD2, FRS2, FRS3, FXR1, FYN, FZR1,
G3BP2, GAB1, GAB4, GAK, GAL, GAPDH, GAPVD1, GDF1, GDF10, GDF11, GDF15, GDF2, GDF3, GDF5, GDF6, GDF7, GDF9, GEM, GMNN, GNA11, GNAI1, GNAI2, GNAI3, GNAL, GNAO1,
GNAQ, GNAS, GOPC, GPI, GPN2, GPR35, GPS1, GRAMD4, GRAP, GRAP2, GRAPL, GRB2, GRID2IP, GRIN1, GRIP1, GRIP2, GRM1, GRM3, GRM5, GUK1, GYS1, GYS2, H3-3A, H3-3B, H3-7,
HACE1, HCLS1, HDAC2, HELZ2, HGF, HGS, HHEX, HIF1A, HIPK2, HLX, HNF4A, HNF4G, HRAS, HSD11B2, HSD17B3, HSF1, HSP90AA1, HSP90AB1, HSP90B1, HSPA1A, HSPA4, HSPA4L, HSPA5, HSPA8, HSPA9,
HSPBP1, HSPG2, HSPH1, HUNK, IDH1, IDH2, IGDCC3, IGF1, IGF1R, IGF2, IGFBP7, IGHV3-11, IGHV3-15, IGHV3-43D, IGHV4-38-2, IGLL5, IL16, IL17RD, IL2, IL6, ILKAP, INHA, INHBA, INHBB, INHBC,
INHBE, INPP1, INPP5B, INPP5D, INPP5E, INPP5J, INPP5K, INPPL1, INS, INS-IGF2, INSRR, IP6K1, IP6K2, IP6K3, IPCEF1, IPMK, IQGAP1, IQGAP2, IQGAP3, IRS1, IRS2, IRS4, ITGA2B, ITGA5, ITGA8,
ITGAV, ITGB3, ITPKB, ITPKC, ITSN1, ITSN2, IVD, JAG1, JAG2, JAK1, JAK2, JAK3, JUN, JUNB, JUND, KALRN, KDM1B, KDM2A, KDM2B, KDM3A, KDM3B, KDM5A, KDM5B, KDM5C, KDM6A,
KDM6B, KDM7A, KDR, KIAA1549, KIAA1614, KIDINS220, KIF16B, KIF20A, KIF20B, KIF23, KIF2A, KIF2C, KIF5B, KIF6, KIF9, KIT, KITLG, KLF5, KMT2C, KMT2D, KNDC1, KRAS, KRT20, KRT7, KSR1,
KSR2, LAMTOR2, LAMTOR3, LATS2, LBX1, LBX2, LEFTY1, LEFTY2, LIF, LIMK1, LIPF, LMNA, LNX1, LNX2, LONRF2, LOX, LPAR1, LRGUK, LRIF1, LRIG2, LRIG3, LRIT1, LRIT3, LRRC1, LRRC57,
LRRC7, LRRK2, MAF1, MAGI2, MAGI3, MALT1, MANF, MAP2K1, MAP2K2, MAP2K3, MAP2K4, MAP2K5, MAP2K6, MAP2K7, MAP3K1, MAP3K11, MAP3K13, MAP3K15, MAP3K5, MAP3K6, MAP4K5, MAPK1, MAPK10, MAPK11, MAPK12,
MAPK13, MAPK14, MAPK15, MAPK3, MAPK4, MAPK6, MAPK7, MAPK8, MAPKAPK3, MARK2, MARK3, MAT2A, MBP, MC1R, MCL1, MCM3, MDK, MDM2, MDM4, MECOM, MED12, MELK, MET, MGMT, MIB1,
MIB2, MITF, MKI67, MKRN1, MLANA, MLH1, MOCS3, MPDZ, MPP2, MPRIP, MRAS, MRO, MRPL16, MRTO4, MS4A1, MSH2, MSH3, MSH6, MSTN, MTHFD2, MTHFD2L, MTOR, MYBL1, MYC, MYCL,
MYCN, MYO9A, MYO9B, MYOF, MYSM1, NCK1, NCOA4, NDOR1, NEDD4, NEFH, NEFL, NEFM, NEK10, NEU2, NF1, NF2, NFKB1, NFKBIA, NFYA, NFYB, NGF, NHERF1, NHERF2, NHERF4, NIM1K,
NKX1-1, NKX1-2, NKX2-1, NLRP7, NME8, NODAL, NOTCH1, NOTCH2, NOTCH2NLA, NOTCH3, NPM1, NR2F1, NR2F2, NRAS, NRG1, NSD2, NTF3, NTF4, NTRK1, NTRK2, NTRK3, NUMB, NUMBL, OCRL, OR8B8,
OR8J1, OR8K1, OS9, PADI4, PAFAH1B1, PAG1, PAK1, PAK2, PAK3, PAK4, PAK5, PALS2, PAPSS1, PAQR3, PARD3, PARD3B, PARD6A, PARD6B, PARD6G, PARP1, PARP4, PASK, PATJ, PAX3, PAX7,
PAX8, PBRM1, PDCD1, PDCD11, PDCD1LG2, PDGFRA, PDGFRB, PDLIM7, PDP1, PDP2, PDPK1, PDZD11, PDZD2, PDZD7, PDZK1, PEBP1, PGAM1, PHB1, PHB2, PHF2, PHIP, PHLPP2, PI3, PI4KA, PI4KB,
PIDD1, PIGA, PIK3C2A, PIK3C2G, PIK3C3, PIK3CA, PIK3CB, PIK3CD, PIK3CG, PIK3R1, PIM1, PIM2, PIM3, PIN1, PIP4K2C, PIP5K1A, PIP5KL1, PKLR, PKM, PLA2G4A, PLA2G4B, PLA2G4D, PLA2G4E, PLA2G4F, PLCB1,
PLCB2, PLCB3, PLCB4, PLCD1, PLCD3, PLCD4, PLCE1, PLCG1, PLCG2, PLCH1, PLCH2, PLCL1, PLCL2, PLCZ1, PLD1, PLD2, PLK1, PMAIP1, PMEL, PMS2, POLE, POLI, POLR1D, POLR3A, POTEG,
POTEM, POU3F2, PP2D1, PPARA, PPARD, PPARG, PPEF1, PPEF2, PPM1A, PPM1B, PPM1D, PPM1E, PPM1F, PPM1G, PPM1K, PPM1L, PPM1N, PPP1CA, PPP1CB, PPP1CC, PPP1R10, PPP1R12A, PPP1R12B, PPP1R12C, PPP2CA,
PPP2CB, PPP2R1A, PPP2R1B, PPP2R2A, PPP2R2B, PPP2R2C, PPP2R2D, PPP2R3A, PPP2R3B, PPP2R3C, PPP2R5A, PPP2R5B, PPP2R5C, PPP2R5D, PPP2R5E, PPP3CA, PPP3CB, PPP3CC, PPP4C, PPP5C, PPP5D1P, PPP6C, PPTC7, PRAM1, PRKAA1,
PRKAA2, PRKAB2, PRKACA, PRKACB, PRKACG, PRKCA, PRKCB, PRKCD, PRKCE, PRKCG, PRKCH, PRKCQ, PSD2, PSD4, PSME3, PTCH1, PTEN, PTK2, PTK2B, PTPN1, PTPN11, PTPN12, PTPN13, PTPN14, PTPN18,
PTPN2, PTPN20, PTPN21, PTPN22, PTPN23, PTPN3, PTPN4, PTPN5, PTPN6, PTPN7, PTPN9, PTPRA, PTPRB, PTPRC, PTPRD, PTPRE, PTPRF, PTPRG, PTPRH, PTPRJ, PTPRK, PTPRM, PTPRN, PTPRN2, PTPRO,
PTPRQ, PTPRR, PTPRS, PTPRT, PTPRU, PTPRZ1, PUM1, PUM2, PXN, QKI, RAB11A, RAB11B, RAB12, RAB14, RAB25, RAB2A, RAB2B, RAB39A, RAB39B, RAB3GAP1, RAB42, RAB4A, RAB4B, RABGEF1, RABL2A,
RABL2B, RAC1, RAC2, RAC3, RACGAP1, RAD50, RAD51, RAD51B, RAD51C, RAD51D, RAF1, RALA, RALB, RALBP1, RALGDS, RALGPS1, RALGPS2, RAN, RAP1A, RAP1B, RAP1GAP, RAP2A, RAP2B, RAP2C, RAPGEF1,
RAPGEF2, RAPGEF6, RARA, RASA1, RASA2, RASA3, RASA4, RASA4B, RASAL1, RASD1, RASD2, RASGEF1B, RASGRF1, RASGRF2, RASGRP1, RASGRP2, RASGRP3, RASGRP4, RASL10A, RASL10B, RASL11A, RASL11B, RASL12, RASSF1, RB1,
RBL1, RBL2, RBM15, RBM15B, RBPJ, RCOR1, REEP5, REM1, REM2, RERE, RERG, RERGL, RESP18, RET, RFXANK, RGL1, RGL2, RGL3, RGL4, RGS1, RGS10, RGS11, RGS12, RGS13, RGS14,
RGS16, RGS17, RGS18, RGS19, RGS2, RGS20, RGS21, RGS3, RGS4, RGS5, RGS6, RGS7, RGS8, RGS9, RHBDL1, RHBDL2, RHBDL3, RHEB, RHEBL1, RHOA, RHOB, RHOBTB1, RHOBTB2, RHOBTB3, RHOC,
RHOD, RHOF, RHOG, RHOH, RHOJ, RHOQ, RHOT1, RHOT2, RHOU, RHOV, RICTOR, RIN1, RIT1, RIT2, RLF, RND1, RND2, RND3, RNF130, RNF149, RNF43, ROBO4, ROCK1, ROCK2, ROS1,
RPL10, RPL10L, RPS6, RPS6KA1, RPS6KA2, RPS6KA3, RPS6KA4, RPS6KA5, RPS6KA6, RPS6KB1, RPS6KB2, RPTOR, RRAD, RRAS, RRAS2, RXRA, RXRB, RXRG, SAG, SAMD12, SAMD5, SAMSN1, SASH1, SASH3, SCAF8,
SCNN1B, SCRIB, SEPHS1, SEPHS2, SESTD1, SETD2, SFN, SGK1, SGK3, SGMS1, SGMS2, SGPL1, SH2D1A, SH2D1B, SH3RF3, SHANK1, SHANK2, SHC1, SHC2, SHC3, SHC4, SHOC2, SIAH1, SIAH2, SIL1,
SIRT7, SKP1, SLC11A1, SLC11A2, SLC25A16, SLC27A1, SLC27A2, SLC27A3, SLC27A4, SLC27A5, SLC27A6, SLC2A1, SLC34A2, SLC45A3, SLC9A1, SLC9A2, SLC9A3, SLC9A4, SLC9A5, SLC9A9, SLK, SMAD2, SMAD4, SMAD9, SMARCA2,
SMARCA4, SMARCB1, SMG1, SMO, SMUG1, SNCA, SND1, SNX18, SNX33, SNX9, SOCS1, SORBS3, SOS1, SOS2, SOX10, SPEN, SPOP, SPRED1, SPRY1, SPRY2, SPRY4, SRC, SRGAP2, SRGAP3, SRMS,
SRPK2, SSH1, SSH2, SSH3, STAT1, STAT3, STAT5A, STAT5B, STK10, STK11, STK3, STK4, STK40, STS, STXBP5, SUPT6H, SYMPK, SYN1, SYN2, SYN3, SYNJ1, SYNJ2, SYNJ2BP, TAB1, TADA2B,
TAF7, TAF7L, TAMALIN, TBCE, TBKBP1, TBP, TBX6, TCF7L1, TEN1-CDK3, TENT4A, TERF2IP, TERT, TG, TGFB1, TGFB1I1, TGFB2, TGFB3, TGFBR1, TGFBR2, THRB, TIMM50, TIMP4, TLN1, TLX1, TLX2,
TLX3, TMEM132B, TMEM47, TMPRSS2, TMTC3, TNFRSF10A, TNFRSF10B, TNFRSF10C, TNFRSF10D, TNK1, TNK2, TNKS, TNNC2, TNS1, TNS2, TNS3, TOP1, TOP2A, TP53, TP53RK, TPCN1, TPCN2, TPMT, TPR, TPTE,
TPTE2, TPX2, TRAF3, TRAF7, TRAK1, TRAP1, TRIB1, TRIB2, TRIB3, TRIM23, TRIM24, TRIM52, TRIO, TRRAP, TSC1, TSC2, TSSK1B, TSSK2, TSSK3, TSSK4, TSSK6, TTC14, TTC28, TTF1, TTN,
TYK2, TYMS, TYR, TYRP1, UAP1, UAP1L1, UBE2A, UBE2B, UBE2C, UBE2D1, UBE2D2, UBE2D3, UBE2D4, UBE2E1, UBE2E2, UBE2E3, UBE2G1, UBE2I, UBE2J1, UBE2K, UBE2L3, UBE2L6, UBE2N, UBE2O, UBE2R2,
UBE2S, UBE2T, UBE2U, UBE2W, UBE2Z, UBLCP1, UBR1, UCK1, UCK2, UGP2, UGT1A1, UGT1A6, UGT1A8, UHMK1, UPP2, USH1C, USP28, USP32, USP47, USP7, USP8, VANGL1, VAPB, VAV1, VAV2,
VAV3, VCL, VEGFA, VENTX, VIM, VPREB1, VPS35, VRK1, VRK2, VWF, WAS, WASL, WDCP, WDR26, WDR6, WDR64, WDR83, WDTC1, WEE1, WEE2, WHRN, WNT1, WNT2, WT1, XIAP,
XRCC2, XRCC3, YAP1, YES1, YWHAB, YWHAE, YWHAG, YWHAH, YWHAQ, YWHAZ, ZBED1, ZBED4, ZBED6, ZC3HAV1, ZFAND3, ZFAND4, ZFAND5, ZFAND6, ZFYVE1, ZFYVE19, ZHX2, ZNF189, ZNF304, ZNF362, ZNF460,
ZNF510, ZNF560, ZNF618, ZNF622, ZNF831, ZSCAN10
